# cerebellum mantle layer

Organism: Mus musculus
Source: Alliance of Genome Resources curated wild-type expression
Aspect: anatomical structure

Genes expressed here (6):
- Auts2 (autism susceptibility candidate 2): (TS22, RNA in situ) PMID:19948250
- Fgf15 (fibroblast growth factor 15): (TS22, RNA in situ) PMID:12915315
- Grin1 (glutamate receptor, ionotropic, NMDA1 (zeta 1)): (TS21, RNA in situ) PMID:7518474
- Grin2b (glutamate receptor, ionotropic, NMDA2B (epsilon 2)): (TS21, RNA in situ) PMID:7518474
- Grin2d (glutamate receptor, ionotropic, NMDA2D (epsilon 4)): (TS21, RNA in situ) PMID:7518474
- Rgmb (repulsive guidance molecule family member B): (TS22, RNA in situ) PMID:15053976

Identifier: EMAPA:17788
Parent terms: is a cerebellum layer
